Set: postsynaptic specialization membrane
Species: Homo sapiens
Database: Harmonizome dataset GO Cellular Component Annotations 2025
Link: http://amigo.geneontology.org/amigo/term/GO:0099634
Set type: cellular component
Association: gene-cellular component associations from curated gene annotations
Measurement: association by literature curation

Genes (58):
- LRFN5 (leucine rich repeat and fibronectin type III domain containing 5)
- GRM5 (glutamate metabotropic receptor 5)
- GABRB2 (gamma-aminobutyric acid type A receptor subunit beta2)
- SLITRK1 (SLIT and NTRK like family member 1)
- NLGN1 (neuroligin 1)
- GRIA3 (glutamate ionotropic receptor AMPA type subunit 3)
- NLGN2 (neuroligin 2)
- GRM1 (glutamate metabotropic receptor 1)
- LRRTM2 (leucine rich repeat transmembrane neuronal 2)
- GRIK3 (glutamate ionotropic receptor kainate type subunit 3)
- CACNG3 (calcium voltage-gated channel auxiliary subunit gamma 3)
- GABRB3 (gamma-aminobutyric acid type A receptor subunit beta3)
- LRRTM1 (leucine rich repeat transmembrane neuronal 1)
- CACNG5 (calcium voltage-gated channel auxiliary subunit gamma 5)
- CACNG8 (calcium voltage-gated channel auxiliary subunit gamma 8)
- GRIK1 (glutamate ionotropic receptor kainate type subunit 1)
- ASIC1 (acid sensing ion channel subunit 1)
- GRIK5 (glutamate ionotropic receptor kainate type subunit 5)
- ADAM22 (ADAM metallopeptidase domain 22)
- LLGL1 (LLGL scribble cell polarity complex component 1)
- ATP2B4 (ATPase plasma membrane Ca2+ transporting 4)
- GSG1L (GSG1 like)
- SLITRK3 (SLIT and NTRK like family member 3)
- SYNDIG1 (synapse differentiation inducing 1)
- GABRA1 (gamma-aminobutyric acid type A receptor subunit alpha1)
- LRFN4 (leucine rich repeat and fibronectin type III domain containing 4)
- GRIA1 (glutamate ionotropic receptor AMPA type subunit 1)
- LRRC4B (leucine rich repeat containing 4B)
- PTPRS (protein tyrosine phosphatase receptor type S)
- SORCS3 (sortilin related VPS10 domain containing receptor 3)
- GRIA4 (glutamate ionotropic receptor AMPA type subunit 4)
- CACNG7 (calcium voltage-gated channel auxiliary subunit gamma 7)
- GABRA6 (gamma-aminobutyric acid type A receptor subunit alpha6)
- GRIN3A (glutamate ionotropic receptor NMDA type subunit 3A)
- GRIN2D (glutamate ionotropic receptor NMDA type subunit 2D)
- GRIN2B (glutamate ionotropic receptor NMDA type subunit 2B)
- LRRC4C (leucine rich repeat containing 4C)
- CACNG2 (calcium voltage-gated channel auxiliary subunit gamma 2)
- NLGN4X (neuroligin 4 X-linked)
- GRIN2C (glutamate ionotropic receptor NMDA type subunit 2C)
- GRID1 (glutamate ionotropic receptor delta type subunit 1)
- LRFN1 (leucine rich repeat and fibronectin type III domain containing 1)
- MPP2 (MAGUK p55 scaffold protein 2)
- GRIK4 (glutamate ionotropic receptor kainate type subunit 4)
- GRIN2A (glutamate ionotropic receptor NMDA type subunit 2A)
- DAGLA (diacylglycerol lipase alpha)
- PLPPR4 (phospholipid phosphatase related 4)
- LRRC4 (leucine rich repeat containing 4)
- NLGN4Y (neuroligin 4 Y-linked)
- GRIA2 (glutamate ionotropic receptor AMPA type subunit 2)
- DLG1 (discs large MAGUK scaffold protein 1)
- GABRG2 (gamma-aminobutyric acid type A receptor subunit gamma2)
- GRID2 (glutamate ionotropic receptor delta type subunit 2)
- GPRIN1 (G protein regulated inducer of neurite outgrowth 1)
- LRFN2 (leucine rich repeat and fibronectin type III domain containing 2)
- MPP3 (MAGUK p55 scaffold protein 3)
- CACNG4 (calcium voltage-gated channel auxiliary subunit gamma 4)
- GRIN3B (glutamate ionotropic receptor NMDA type subunit 3B)
